Gene list: PMC7697684 F3
Species: Homo sapiens
Database: Enrichr library PFOCR Pathways 2023
Study: PMC7697684
Set type: genes read from a pathway figure of a published paper
Resource: https://pfocr.wikipathways.org/

Genes (18):
- ADSL (adenylosuccinate lyase)
- ADSS2 (adenylosuccinate synthase 2)
- APRT (adenine phosphoribosyltransferase)
- ATIC (5-aminoimidazole-4-carboxamide ribonucleotide formyltransferase/IMP cyclohydrolase)
- CAD (carbamoyl-phosphate synthetase 2, aspartate transcarbamylase, and dihydroorotase)
- DHODH (dihydroorotate dehydrogenase (quinone))
- GART (phosphoribosylglycinamide formyltransferase, phosphoribosylglycinamide synthetase, phosphoribosylaminoimidazole synthetase)
- GMPS (guanosine monophosphate synthase)
- HK2 (hexokinase 2)
- NADK (NAD kinase)
- PAICS (phosphoribosylaminoimidazole carboxylase and phosphoribosylaminoimidazolesuccinocarboxamide synthase)
- PFAS (phosphoribosylformylglycinamidine synthase)
- PGAM1 (phosphoglycerate mutase 1)
- PPAT (phosphoribosyl pyrophosphate amidotransferase)
- PRPS1 (phosphoribosyl pyrophosphate synthetase 1)
- PRPS2 (phosphoribosyl pyrophosphate synthetase 2)
- TKT (transketolase)
- UMPS (uridine monophosphate synthetase)
